# psq (pipsqueak)

Organism: Drosophila melanogaster
Source: TFLink, small- and large-scale evidence

Targets (211):
Alg3, Amph, Amun, angel, aop, Aps, Arp5, Asator, ATPsynbeta, BCL7-like, Boot, Bruce, Bruce-RA, Btk, CAH3, CaMKI, CaMKII, Cap-G, Cap-H2, Cap-H2-RB, cav, Ccdc56, Cdc16, cdc16-RA, CG10543,
CG10543-RC, CG11076, CG11658, CG12814, CG12818, CG13126, CG13326, CG14434, CG14478, CG16721, CG17370-RC, CG17977, CG1812, CG1910, CG2246, CG31075, CG31997, CG32017, CG32263-RA, CG32264, CG32264-RB, CG32264-RE, CG32264-RF, CG32547, CG32767,
CG32767-RB, CG33298, CG33691-RB, CG34192-RA, CG3776, CG42245-RA, CG42327, CG42676, CG43736, CG4452, CG44774, CG4820, CG5087, CG5910, CG5986, CG7208, CG7987, CG8173, CG8180, CG8320, CG8435, CG8841, CG9784, chif, CHMP2B,
Chro, ci, CT19744, Cyp6u1, dap, Den1, dikar, Dlic, Dmtn, DnaJ-H, DnaJ-H-RB, Droj2, E2f2, east, east-RB, EcR, EndoGI, eRF3, ey, for, galectin, galectin-RA, garz, Gdi, Glut4EF,
gpp, Gs2, GstT4, H, hid, Hmgcr, HmgZ, Hmt4-20, Hr3, Hs6st, IntS4, JIL-1, jing, JTBR, kay, Kif3C, Klp67A, l(2)not2, LamC, larp, lig, mav, MED25, MED26, MED7,
MEP-1, mor, Mpp6, mRpL23, mRpS21, mtTFB1, myo, NANS, nero, neur, Non2, Nprl3, Oatp30B, Oatp30B-RC, orb, orb-RA, orb-RD, p-cup, pan, PAN3, Pdk1, Pex11, Pgk, ph-d, ph-d-RB,
ph-p, Pi3K68D, PIG-B, PIG-K, PlexA, plexA-RB, PlexB, Pp1-87B, Ppat-Dpck, PRL-1, Prp3, prtp, Ptp99A, puc, pum, Pur-alpha, RanBPM, raskol, REPTOR, RhoGAP19D, Rnf11, robls54B, Rok, Rox8, RpL19,
Rpn9, RpS19a, RpS25, RpS3A, rtv, scny, Set8, sima, Sin3A, SkpA, smg, Snx3, Sox102F, sp3, SppL, Ssl1, Su(Tpl), Syn, Syx1A, Taf4, Tcs5, Thor, toy, Tsp96F, twin,
tws, Ufsp1, ush, Usp30, viaf, wit, Xpc, yem, zfh2, Zip102B, ZnT77C
